Short-Rib Thoracic Dysplasia 16 with or without Polydactyly
Homo sapiens, Rat Genome Database disease ontology annotations

Identifier: DOID:9006222
Synonyms: IFT52-RELATED CONDITION; SRTD16
Parent terms: is a asphyxiating thoracic dystrophy
Evidence codes: IAGP association of genotype and phenotype

Genes annotated directly (1):
- IFT52 (intraflagellar transport 52): IAGP from ClinVar; IAGP from OMIM; IAGP from ClinVar PMID:25741868; 1 more
